Organism: Homo sapiens
Source: ChEA3 tissue library, other lower GI
Content: genes co-expressed with the factor in samples of this tissue

Co-expressed genes (300):
EIF4G2 RYK ICE1 RBM12 SEC24B MCMBP TRAPPC11 ATG2B KIDINS220 XPO7 EFCAB14 RABEP1 CUL3 DIP2B ADNP MEX3C SP1 ELP1 BICRAL WAC TAB2 CSDE1 FOXJ3 UBE4A ECPAS
DDX47 GSPT1 MAPK1 SLC71A1 RNF38 DYRK1A DNAJC13 TNKS RALGAPB PDS5A NUP133 TPP2 TRIP12 JAK1 COPB1 HIPK1 CCDC6 IARS1 ATMIN CDC23 WDR11 ZFYVE9 EIF4B CLTC RAPGEF2
BTBD1 SEC23IP NUP160 BMPR2 WDFY1 ZBTB5 NCBP1 RCOR1 MCFD2 LATS1 USP24 SEPTIN2 SCAF8 MAP3K7 EPG5 ARNT TRIM44 RFX7 CDK13 RAB3GAP2 EPC2 RASA1 DHX9 ZC3H11A ANAPC1
ITGB1 TOPBP1 YWHAQ GSK3B IPO5 RPRD1B MED23 ITPRID2 PJA2 MED14 ZKSCAN8 ATE1 KCTD20 FBXW11 DOCK1 NSF OSBPL9 WDR48 MAP2K4 NSMAF RANBP9 ZMYM4 EXOC2 TNKS2 NUP205
GTF3C4 ZNF623 PAK2 COPB2 STAG1 FBXO38 MEF2A GNA13 IPO8 AFF4 ANKIB1 DCAF12 XPO4 MARF1 TASOR2 GRSF1 BIVM-ERCC5 SOS1 WDR26 NUP98 COG3 CSRNP2 CDC42BPA ZMYND11 PIK3R4
PDE8A HECTD1 KPNA4 ZNF12 GOLGA5 RLIM ZSCAN26 SP3 PRRC1 CUL4A CAND1 ASXL2 SEC24D LRPPRC LRP6 MSH6 ANKRD28 SEC31A YEATS2 RAB3GAP1 DICER1 MED13 UBP1 CAPRIN1 UBTD2
RELCH ATP6V1C1 NR2C2 PGM3 KIF13A NCKAP1 ZNF45 RNF169 QSER1 AHCTF1 UBR1 UBR5 USO1 ZBTB39 UBQLN1 OXSR1 PPP2R5C IQGAP1 CEP120 RAB22A ZNF318 ZFP62 SEPTIN10 KDM3B OGT
MIA3 FEM1B ATF2 TBC1D9 MTMR2 COG6 CAMSAP2 GIT2 AP1G1 POLR1B PLEKHA8 SCYL2 TP53BP2 BRAF XRCC5 INPP4A KLHL9 PPP3CB TENT2 OPA1 WDR47 AMER1 BLTP3B PPP6R3 RARS2
SMAD4 RC3H2 USP32 SPG11 SETD2 GPBP1L1 MYO1B SPTLC1 PUM2 TSC1 KLHDC10 CKAP5 AGO1 EFR3A ZZZ3 PRKCI DHX15 RPS6KC1 ARHGEF12 SERINC1 AREL1 SLC71A2 SPAG9 ARID2 CBL
UBR3 NRAS NF1 AKT3 TJP1 UBE3A CCDC50 PAIP1 MTMR1 TANC1 KLHL12 DESI2 STRN SLC9D1 RNF111 ACAP2 POLR2M ACTR3 KBTBD2 MAPK8 UTP25 UHRF2 POLR2B CDK17 CANX
SOS2 TEAD1 DCAF1 PPP4R1 ARFGEF2 ARFGEF1 ETF1 WNK1 TSPYL5 FAN1 TUSC3 REPS1 CNOT1 NPEPPS TBC1D5 DARS2 ARHGAP21 GTF2I OCRL CLASP1 DCTN4 BPNT2 KDM1A FHIP2A ENTPD4
MIB1 NCOA2 LNPK WWC2 ZFX ZNF518B ANKRD17 KLHL11 SEL1L CAMSAP1 ZFR MKLN1 MRTFB ASPH CUL2 WASHC5 SPIRE1 ALS2 NEK7 SETX NCOA3 SNTB1 CEP170 PRKAR1A FBXO30

Transcription factor: POGK (pogo transposable element derived with KRAB domain)
